Organism: Canis lupus familiaris
Source: Gene Ontology annotations
Aspect: biological process
Evidence codes: IBA biological aspect of ancestor; IEA electronic annotation

Genes annotated directly (4):
- AGXT (alanine--glyoxylate and serine--pyruvate aminotransferase): involved in, IEA
- AGXT2 (alanine--glyoxylate aminotransferase 2): involved in, IBA; IEA
- GPT (glutamic--pyruvic transaminase): involved in, IEA
- GPT2 (glutamic--pyruvic transaminase 2): involved in, IEA

GO term: L-alanine catabolic process
The chemical reactions and pathways resulting in the breakdown of L-alanine.
Identifier: GO:0042853
Synonyms: L-alanine breakdown; L-alanine catabolism; L-alanine degradation
Parent terms: is a amino acid catabolic process; is a proteinogenic amino acid catabolic process
